Organism: Rattus norvegicus
Source: miEAA, GO Annotations indirect mature

microRNAs (24):
- rno-miR-93-5p
- rno-miR-29b-3p
- rno-miR-133a-5p
- rno-miR-182
- rno-miR-223-3p
- rno-miR-30c-5p
- rno-miR-34a-5p
- rno-let-7a-5p
- rno-let-7d-5p
- rno-miR-98-5p
- rno-miR-30b-5p
- rno-miR-18a-5p
- rno-miR-378a-3p
- rno-miR-29a-3p
- rno-miR-106b-5p
- rno-miR-150-5p
- rno-miR-27b-3p
- rno-miR-203a-3p
- rno-miR-181a-5p
- rno-miR-190a-5p
- rno-miR-30a-5p
- rno-miR-433-3p
- rno-miR-378a-5p
- rno-miR-206-3p

microRNA set: cellular response to xenobiotic stimulus (GO:0071466)
